microRNA set: musculoskeletal movement, spinal reflex action (GO:0050883)
Species: Mus musculus
Database: miEAA, GO Annotations indirect mature

microRNAs (2):
- mmu-let-7d-5p
- mmu-miR-124-3p
